Organism: Arabidopsis thaliana
Source: Plant Cistrome DAP-seq (O'Malley et al. 2016)
Assay: DAP-seq on native, methylated leaf genomic DNA
Peaks: 6410
Target rule: peak summit from 1,000 bp upstream to 200 bp downstream of the gene start

Genes with a peak near their start (2355):
SUS2, AT1G64620, AT5G56670, CAT6, AGO3, AT5G64090, AT1G71900, SOS5, AT1G09580, AT1G06210, EMB3143, AT2G40765, PYRB, ERL2, AT3G44428, AT5G47030, AT5G27390, SDN2, VAD1, AT4G19970, AT2G32380, GLIP6, EIF3G1, AT5G09655, AT3G24860,
IQD24, FUS9, ISPF, SRS, FTRA1, AT1G73110, AT2G35580, AT3G23460, AT2G16760, AT4G11870, AT1G01940, EXO70G2, Fes1C, CLE14, RFNR1, NTRC, AT2G37585, ADT2, AT5G50830, AKINBETA1, AT3G03920, AMT1;1, AT1G15240, AT3G11760, AT4G38030,
AFH14, AT3G61010, KOR2, PYL7, AT5G02815, ENODL7, QUA1, DEL1, AT5G17262, AT4G33930, BSK3, AT4G08867, AT5G24490, AT2G31018, AT2G20330, GLDH, AT1G20310, AT5G16286, AT1G48200, AGO2, AT1G14780, AT2G32315, AT3G52460, CCT1, AT2G17030,
GulLO1, AT4G24025, PP2-A15, AT5G61412, AT1G14205, AT1G72500, AT3G29644, PEX13, AT1G33330, TEL2, FLU, EMB1793, AT3G49330, NFD6, AT3G61825, AT5G20580, BHLH92, AT2G48075, AGP23, NERD, SK13, RIC7, AT5G14105, MDAR1, AT5G16460,
FDM1, HB26, PYL2, AT1G78230, AT1G04445, RIC3, FD1, SDR5, AT3G11640, NIG, AT5G47690, AT1G22600, AT1G80750, AT4G35335, AT3G27700, GH9B1, AT3G54630, AT3G26147, AT3G44400, AT4G29310, BIOF, AT4G36520, AT2G43460, AT2G13440, VIP3,
AT3G52610, GRF6, AT1G30890, MLO13, PRXIIF, TRX-M4, GMII, RPT2b, AT5G14720, NAC015, DEG2, AT1G71290, AT2G19010, AT3G27340, UCP3, AT1G02330, AT1G73940, KT5, AT1G15900, AT5G03460, AT4G01040, AT1G73570, emb2737, AT5G19570, AT4G05090,
EIF2, TIC21, AT1G06720, AT5G55040, POR, AT5G25080, UBP18, MAP2A, AT3G07910, AT5G20200, MRH2, AT3G04525, AT3G19508, AT1G55265, AT1G74780, AT1G33110, BGLU46, AT2G45530, AT3G21755, RAD23B, AT5G44540, EXPA13, AT1G65020, AT2G33847, AT2G36026,
AT4G14100, SUVR4, AT3G63480, RS31a, AT1G34150, EDA8, AT5G07950, AT1G25360, AT3G16990, AT4G02940, ENODL18, AT1G65240, AT1G20060, AT2G36260, cPT4, AT3G59630, AT4G33355, AT5G53440, CPK16, VIT1, AT1G14225, EIF4B1, FRI, AT5G24130, AT4G30097,
AT1G58150, AT3G25580, AT5G25440, LHT7, AT3G48237, AT5G38370, OTC, AT3G14120, APPR6, AT3G56020, ICK5, AT1G74929, AT1G02110, AT2G34530, AT5G10710, AT4G24090, AT1G61770, AT5G64572, MYB120, AT1G72170, PDC3, EGY2, AT4G33180, AT5G49700, MGT5,
AT5G27970, STE1, AT1G49650, AT1G04810, AVA-P1, ZIP12, SKS1, AT1G70360, AT4G28564, FIS1B, AT5G01780, AT1G55090, AT2G01020, HPL1, SCO2, pde191, AT5G51150, AT4G32250, AT1G02620, AT1G15165, AT4G11790, DDB2, CFM2, AT1G32172, AT1G47900,
mtLPD1, AT3G13845, AT3G16300, AT5G19050, BET10, AT2G48080, AT2G38100, EMB2730, PAP23, AT1G07820, AT4G22240, ZEU1, AT2G17860, AT5G16235, AT2G25740, FHY1, AK-LYS1, AT1G78760, TOC64-V, AT4G09840, MYB119, AT4G26310, PTR1, AT4G00840, AT5G55210,
NCED4, AT2G30000, AT3G13740, SPPL3, SMT3, AT3G51570, AT5G62930, ASPGA1, AT1G27135, AT5G16375, DOF4.7, RBP45A, OVA9, TRX z, AT5G21970, CLUB, AT5G49665, AT1G67470, PUM20, KRP6, AT1G20100, AT1G76880, AT1G55890, LFY, AT4G30845,
CAP1, AT2G47830, PGP1, AT1G04778, AT1G20480, AT3G58140, ARIA, AT1G23300, APK4, AT1G72810, STV1, AT3G09585, AT3G02740, AT5G01910, VATG3, AT1G74330, AT1G51055, AT3G09430, AT5G51610, AGL93, AT3G51110, AT4G16748, EMB2219, AT3G13224, AT2G21195,
SEF, AT3G04500, ENODL15, AT5G11780, AT1G10320, UGT78D3, AT4G20080, AT3G24506, AT5G18200, AT1G77370, HDA6, BGLU19, MSL6, AT5G57460, GPAT6, AT1G44125, CPD, RKF3, AT4G37280, RDUF2, AT1G58220, AT4G38670, MBD6, TMM, AT5G04610,
SIEL, AT1G78400, TOM22-I, AT3G12100, LBA1, PDIL1-4, AT2G41120, AT1G72790, AT2G27570, XW6, HAM2, DEG14, AT3G25210, AT4G34290, AT1G08390, PSD1, PERK3, AT1G08710, AT1G11540, AT5G15070, AT1G71280, AT3G60960, ERF10, EMB2771, AT5G22340,
ICK6, AT3G21140, SGR9, OVA5, AT3G52960, AT4G35380, AT5G55140, GIF3, AT5G19370, BETA-UP, AT4G38090, AT5G11770, DTX35, AT5G07225, UDG4, NAC102, RIE1, AT4G39404, STN8, AT5G42200, CLH1, AT3G01060, AT1G62790, AT2G28920, AT3G06570,
AT5G22140, AT1G07170, AT2G40760, AT3G15111, AT4G00585, TMN7, HBP5, AT5G55600, AT2G35050, AT5G11000, AT1G55000, ARR6, UGP1, AT3G52730, PMSR4, AT4G11655, GH9B18, AT1G01810, AT3G01720, PDV1, FKBP15-2, HMT-1, AT1G11710, AT3G02080, MIF3,
AT3G50140, AT1G76840, AT3G14480, ILP1, AT4G39930, CYP709B2, AT1G63980, IAR4, AT4G03100, TBL32, AT2G37310, AT1G11060, AT4G23500, AtS40-3, AT1G71730, NDL3, TRN1, AT3G18190, AT1G08280, AT5G45880, OMR1, AT1G22410, AT1G61850, AT3G41761, AT3G20390,
AT1G70640, AT5G58980, AT5G04910, ATXR5, AT4G31830, PAKRP1, AT1G27480, AT5G14450, AT1G70650, AT5G15060, AT1G53780, ATZW10, AT1G02540, GRF8, DEG6, AT1G28060, AT1G48560, CYCA3;2, AT5G22870, CDPK6, CIPK9, AT2G42240, AT2G25800, AT1G74840, MAN1,
AT4G02760, AT4G22470, AT2G02400, AT3G59300, AT2G02370, AT5G55508, AT4G30390, AT4G38560, PRA1.F1, AT3G20655, ACT11, ARP6, AT1G80060, SHH2, AT3G04650, MBD4, AT2G44640, AT1G11930, SOX, AT2G22600, AT4G28010, ERF11, Y14, AT5G44230, AT3G17890,
AT1G51650, RALFL25, RAD52-2, ARK2, AT5G57200, CYP89A2, AT1G33290, ELF9, SLG1, AT3G01360, AT5G27370, RAD51C, AT5G42110, AT5G50840, MES9, AMT1;5, TAP38, AT4G10740, AT4G01310, AT3G44755, PSAE-1, AT5G62840, GAUT3, LUL3, AT4G38225,
AT1G01910, AT2G24420, AT4G24175, AT5G60700, AT5G53800, AT3G47830, AT4G29250, AT1G18030, GPP1, GIK, RPSAb, AT3G05620, AT5G07230, AT3G44830, AT3G09410, CAT5, AT1G18210, PAP9, AAE5, AT5G01881, CDC48C, EXO70H4, AT4G35725, AT1G11630, AT2G33845,
AT1G77350, AT5G58990, AT4G16630, AT3G13223, PP2-A1, AT1G51370, AT5G19300, AT5G04885, TAS1A, AT5G06110, NADP-ME4, AT5G16420, AT3G62710, AT3G19895, AT2G25570, SNRK2.1, CRK24, AT4G38120, PFC1, AT1G26750, AT3G18250, AT4G24880, ELF7, AT5G01670, GRX480,
TIM44-1, AT4G21820, AT1G28760, AT4G00893, AT1G70150, AT2G47780, FtsHi1, AT5G58030, AT5G17660, AT1G18270, AT5G41940, AT1G68500, STT3A, c-NAD-MDH1, AT1G77480, AT3G09480, AT5G55220, LIN2, AT5G65615, AT3G47890, AT5G16285, AT1G11940, AT1G78990, AT5G04500, PUB17,
MOP10, HSFB4, AVA-P4, ATSTE14B, AMT1;3, AAE7, SDHAF2, TIF3H1, AT2G30985, AT4G38092, AT4G28652, MBF1A, AT2G46930, AT3G48240, AT5G64730, AT5G01880, MYB42, FEI1, SAR3, GulLO3, NTT, ADC2, AT1G54215, AT1G80831, ORS1,
CAX2, PUB49, SNRK2.4, CIPK7, SKOR, DER2.1, AT5G06750, AT5G24000, AT3G48490, AT2G17670, AT3G51990, LUL4, AT4G23540, AT4G19900, PGL34, U6-1, AT2G20360, AGO5, VAT1, ICK1, AT1G02890, ATCHX8, AT4G15640, AT5G02615, PERK14,
AFP2, AT2G37555, AT2G35450, AT2G41225, AT1G54930, AT4G03460, ENODL16, AT3G26720, AT1G78150, TIP2, ALF4, MRPL11, AT2G26840, WIN1, LARP6c, PCN, OVA6, AT4G38215, AT3G18230, AT5G32470, AT2G04390, AT4G28405, AT1G67792, DAU2, OTP85,
AT2G41231, AT1G03810, AT3G26360, AT5G08650, VPS35C, AT2G03740, EPS1, LSU1, AT4G19980, UBC32, DI21, AT1G79300, AT3G50370, AT1G77570, AT5G25800, AT5G24460, AT5G07135, XRCC3, XCT, MBF1C, VAR3, AT2G30320, AT2G44730, CYP707A3, CYP38,
AT3G28950, AT5G01320, NPX1, AT3G57490, AT3G09570, TT5, AT1G11640, UCC3, PP2-B11, emb2734, AT5G67411, AT3G29330, ABI5, AT3G20820, RAE1, AT4G01400, AT1G69587, AT5G61865, AT5G57480, AT3G25855, AT1G13910, AT1G08400, AT3G08920, AT1G04930, AT5G14030,
AT3G24710, AT1G02550, AT2G36130, GCN2, AT2G45315, AT3G48180, AT2G32415, AKR2, QWRF6, AT3G15200, AT3G15290, SDH2-2, TLP2, GAMMA-VPE, MOS6, SRC2, AT5G04800, AT5G42635, AT1G49170, AT1G47310, AT5G18180, AT3G11950, AT5G59770, AT3G54510, PDC2,
AT5G38990, RECA1, AT1G79870, NCED3, AT5G45200, AT1G23950, AT3G32896, AT5G24480, AT5G05370, AT2G01422, AT5G67020, AT3G01620, ERF9, AT1G03890, PRF3, AT5G63620, AT3G23940, CAK1AT, AT3G12345, AT1G07500, TIM, AT5G11310, ATS, MYB64, AT5G42765,
PHB4, AT3G08910, AT5G38820, AT5G05710, AT3G21215, AT5G12010, AT1G73560, AT1G65070, AT1G26740, AT1G04590, AT1G12020, AT2G04100, DHAR3, EULS3, AT2G35075, NBP35, LPA1, AT3G06470, AT3G46080, AT3G25805, MGT9, PPa6, AT1G10580, AT2G41760, AT5G02960,
AOX2, AT3G07310, AT2G33180, AT3G27130, ABCG8, AT1G72100, AT1G30880, AT1G19240, AT3G49830, TAF15b, RPS2, AT5G66440, AT4G30680, AT1G27050, AKR4C11, JMJ14, AT1G68875, NF-YB11, EMB2421, AT1G21610, PRP39, AT1G18280, AT1G05080, AT3G07250, AT3G44950,
LPPbeta, AT3G26610, AT1G64120, SIP4, AT1G27590, AT5G16410, AT3G09280, AT4G00590, INP1, TRS120, MCM5, AT1G51570, AT3G42660, AT3G56120, AT3G58760, ATK1, AT4G01150, AT4G13720, CBSX4, AT5G20740, BARD1, ZFP5, CNX5, AT1G53820, PTP1,
AT3G01380, AT1G50980, AT3G27120, SIGF, AT3G24580, AT1G74770, DHS1, AT2G37240, AT3G18280, AT1G06380, AT4G10810, PLS, AT2G20060, BMY2, AT5G26110, ORP1A, ALDH10A9, DTA4, AT1G49500, AT1G26100, IMS1, LEJ2, AT5G05450, AT3G09580, AT1G73655,
AT5G07760, AT1G03760, AT1G30800, AT3G13700, PTAC3, BZIP25, RBL1, MKK5, SECE1, AT3G20650, AT1G77122, AT4G29560, CYP97B3, AT3G09550, AT1G77550, AT2G40050, AT5G42120, RPA32B, AT1G10770, AT5G49690, NRAMP1, TEX1, AT1G55770, AT1G32920, LSF1,
PP2-B1, SRO3, ASHR2, OGG1, TES, AT4G38810, AT3G05937, NHD1, AT3G47020, WRKY58, TSPO, AT3G24030, AT1G47271, AT4G23930, CGL1, CLF, 3BETAHSD/D2, AT5G48530, NATA1, AT3G27330, AT4G00890, LACS6, AT5G57070, AT1G08210, CIB22,
AT5G47660, PPT2, SIR, AT5G17670, RPT2a, UBP17, SK21, AT1G71370, AT2G04790, CalS7, FBA4, AT5G24500, SAR1, SPHK1, NF-YC4, HVA22H, AT2G16510, AT2G47410, AT1G67785, AGD6, HKL3, MYB97, GEK1, AT5G05420, AT4G10815,
TIM17-1, AT4G28310, AT5G60820, AT2G47115, AT1G06200, TOC159, ENO1, LRX3, ASG3, AT5G67010, AT2G34970, AT1G72020, IMD1, SHW1, AT4G19190, ABO5, AGP6, AT3G06520, AT1G05136, AT3G17152, ABCG32, B73, FLS6, AT1G32290, AT4G01865,
KAI2, AT5G05240, AT1G02405, PGM, AT3G60410, AT4G28200, PIP1;5, AT1G27880, AT1G54700, AT1G52510, MORF6, AT4G11930, AT5G65340, SDH2-1, AT3G01920, AT1G47530, AT2G41342, AT5G04790, AT3G15780, RARE1, AT5G16860, AT4G15030, AT5G16140, BAG5, HSP1,
HOS15, AT1G02060, AT3G03270, AT2G36090, AT1G12030, AT3G51560, AT5G41580, VIM1, PCK2, ZIP2, CLPP6, RPS10, EDA4, AT1G72340, AT5G24690, AT3G59640, CYCD5;1, AT4G15940, AT5G10920, RHL2, AT3G55680, TAT3, AT2G38330, AT1G72160, PSAO,
AT5G10340, AT5G10700, ELC, CLV1, AT3G56810, GLX1, HTB2, AT4G23840, EDA9, AT1G20110, AT1G20410, U6-26, ABCC7, AT1G16445, AT4G13500, ACX2, AT3G58450, APC7, AT2G44735, ABCI17, AT2G23348, HDT4, SMT1, SK20, AT4G09830,
AT1G14810, CCS, AT2G20784, XXT4, AT2G36430, ALS3, CSR1, AT1G34315, AT5G54100, AT2G01220, MAPKKK17, AT1G48870, AT3G05250, AT2G35920, AT1G15830, GSL1, AT1G64130, MIR848, PSBQA, AT1G80470, AT4G34090, BEH4, ATE1, AT5G66860, AT3G18310,
AT3G12830, AN, RBL10, AT4G30100, AT5G48590, AT1G53290, AT2G28460, AT3G29305, MIRO2, SPL2, AT1G77340, AT5G24570, AT1G19230, SCC3, TET12, LCBK2, AT3G03610, AT3G11560, BBX16, AT1G74060, ESE1, AT2G17850, AT2G46493, AT1G59910, AT1G72030,
MTO2, LBD22, AT5G38520, AT3G58600, AT1G12130, VHP2;2, AT3G49320, CKB1, AT1G45165, AT1G65230, AT2G02970, PRA1.B1, AT1G78910, AT4G17760, AT2G23110, AT3G12290, PTAC6, AT3G50895, AT5G20790, AT5G19900, AT4G23330, COS1, NAP12, AT5G18190, EMB3129,
ELF4, AT3G55580, OTP43, ATXR2, AT1G68770, KEA1, TEJ, AT1G15230, AT5G67200, XID, AT-HSFA5, AT3G57570, AT4G19390, AT4G31070, AT5G06280, AT2G23370, AT2G43540, AT4G16490, AT5G63380, AT5G19960, AT3G15110, AT2G03250, AT1G06002, AT3G55160, XT1,
AT2G44290, AT1G02710, AT1G08750, AT4G19150, AT5G58210, AT1G04670, AT3G03290, AT3G63020, PSAH-1, AT2G41178, CYSB, AT3G49645, AT5G10130, AT5G62080, APG10, AT1G73750, AT3G51980, GEA6, AKN2, PETE1, RALF23, AT2G48100, NTRB, AT1G12500, ELO3,
AT3G56200, NTRA, AT1G23201, AT1G23390, AT3G60270, AT5G10060, AT4G35730, AT1G01920, AT1G55152, AT1G29680, AT4G39240, AT4G22110, AT5G66960, AT1G21770, CXIP4, AT5G51540, AT2G27480, HA5, EYE, AT5G55350, WRKY35, AT5G16220, SDH4, AT3G28330, DEAR2,
PSAE-2, AT1G21327, WOX1, AT3G07115, CCR1, AT3G58440, AT1G52320, AT3G12502, AT5G03560, ACR11, AT1G17350, GlcNAc1pUT1, AT1G19025, RABA1g, PUM13, AT5G22150, NAP57, ATMAP4K ALPHA1, EXL2, FAD5, AT4G32785, TED7, AT1G66900, AT3G01850, AT2G31410,
AT1G59960, AT3G18535, AT5G26330, AT3G60897, AT5G39000, AT3G58795, AT1G15170, AT5G41265, AT1G14670, EXPA9, MES5, AT2G04090, TRXF1, AT1G01760, AT1G47497, AT5G35930, AT5G54970, AT2G23321, AT1G69480, AT5G53260, SYNC3, AT1G03150, AT1G01930, AT3G62120, AT3G22070,
AT3G24508, bHLH115, TRH1, AT5G08500, AT2G47370, DHNAT2, TBL37, AT4G04925, AT1G02160, AT3G58020, ZIP3, AT5G66240, AT3G52470, AT5G38212, AT4G15650, ATSTE24, MAK10, NFU2, AT2G41990, MAP1B, AT3G07620, AT3G57010, AT1G52415, HKL1, ABCB29,
IQD27, AT1G64190, CHI, emb1473, AT4G23820, AT4G14240, LHB1B1, RPS28, AT3G02420, AT5G65445, AT1G12855, AT1G19680, AT3G10680, AT3G15830, AT3G55780, AT5G09380, CAT7, PHT3;3, SWI3B, AT4G37480, AGT2, AT5G44450, AT1G63850, AT4G14920, AT2G36300,
KDTA, GSK1, AT2G01023, AT3G55070, AT2G41130, AT1G07128, NOF1, AT5G62770, CUE1, AT5G21020, AT1G04420, PIRL2, ATPC2, RRP41, AT4G03610, AT1G73320, TMN1, AT1G68200, IM, AT2G44630, SYP41, HAI2, AT4G22720, AT2G40450, AT3G09060,
AT5G26990, AT5G16340, AT2G17350, MYC3, AT3G15250, AT5G65180, AT3G58110, PP2-B10, HIT3, PRA1.B2, NAM, ATRER1C1, AT5G14230, AT3G58980, AT4G20290, AT1G27470, EXO70B2, GDI, AT5G11960, IQD5, AT4G38200, AT3G11450, AT1G79260, KRP2, AT-P4H-1,
AT1G18680, AT1G20420, RAP2.9, SAP, AT3G15930, AT4G39720, PAB6, SULA, AT5G07960, SPP, AT1G65570, AT2G43370, AT4G13010, AT3G01430, AT5G65570, AT4G24070, EXO70F1, ATS1, IDH-V, UBC37, EMB1923, AT2G47250, EXP3, AT4G39986, AT3G27416,
NUDT22, AT5G22160, PSB27, WTF1, AT3G11780, AT2G46915, AT3G47030, BETA-OHASE 1, AT3G06142, AT2G32600, ABCB21, AT3G45740, AT3G52765, SAUR23, SQE3, AT3G62620, OFP12, PHOS32, ASA1, AT5G44330, AT5G27990, AT4G28180, AT5G65560, AT3G25716, AT3G07120,
ATH9, AT1G77940, AT3G58470, QC, AT1G27060, MED22B, AT3G58480, SR34b, BIO2, AT1G70350, AT5G09560, AT4G20760, MYB11, AT3G10060, AT2G39670, CYP71B9, RECQL2, SYNC1, SKdZeta, AT5G20660, AT5G67510, AT3G18362, VFB1, AT3G03890, PME2,
PRA1.E, NDPK2, AT3G27180, RSR4, PGSIP8, SAMBA, AT3G57980, TOM40, AT3G41979, LPA3, MEF8, PEP, AT5G62865, AT5G11840, AT1G09010, AT1G76740, CHR42, AT3G05570, AHG2, MGT7, AT2G46290, VAMP714, AT2G31920, AT4G05070, RBL6,
AT3G45310, HB20, AT4G24840, AT1G56540, CPK15, AT2G42450, AT1G68872, CCD7, AT2G44860, AT2G28600, AT2G37320, PHOT2, AT1G71180, AT4G28005, LSU3, BAM7, AT2G27290, PERK1, AT4G22090, AT1G29290, AT2G27090, AT5G64640, CIL, ALG3, AT3G50682,
RIN1, AT1G05380, RID3, AT2G32320, CKA1, NUDT7, E1 ALPHA, AT2G11890, AT1G15825, AT5G14700, AT2G32170, AT2G45620, MYB25, AT5G20890, AT2G20920, AT5G27400, AT4G32340, AGC1.7, CRT1, AT3G01820, AT1G42480, CIPK18, AT1G56180, IPK2a, EMB2654,
COL5, AT1G02370, FOLT1, AT3G23750, ABCG12, AT5G49555, AT5G13340, UNE18, GDPD5, LBD11, AT3G17770, AMK2, AT4G25410, AT2G21190, AT3G13440, AT5G07140, AT1G20065, TAFII21, AT1G64450, emb2411, AT3G21660, FZL, AT2G01021, AT3G11100, AT3G29310,
AT3G02030, AT3G01210, CDC6, AT5G14730, AT1G78450, NAGS2, AT1G11220, AT2G25760, AT1G55880, AT1G64618, At17.1, AT5G33280, AT1G68950, DAR4, YCF37, ABCB12, AT1G16220, EC1.5, AT1G78995, AT1G24610, AT2G13422, RLK902, AT5G51980, AT3G62810, AT1G53785,
SNF7.1, AT5G46910, AT3G59068, AT4G11300, FIP2, AT1G18560, PUM4, AT3G09590, SUC5, ABCG4, NUP1, AT2G24395, AT1G01870, AT5G42770, MC8, SARA1A, AT1G71070, AT1G28140, AT1G62490, AT5G43245, SPPL5, ERL1, RAD23C, TRM25, SQS1,
AT4G16710, ARI8, AT5G45210, AT5G56140, ZFP10, DIN11, SQE2, AT5G15400, AT5G02870, UPL1, PCFS4, AT3G48120, AT4G36680, XDH2, AT1G10980, DRNL, MBF1B, PDE331, AT2G47380, RABH1c, PRA1.F4, AT4G15820, AT2G45520, AT4G37220, TBL45,
AT3G15055, ZFHD1, CSLB01, AT3G19440, PCL1, AT2G17360, ADK1, DEG4, AT1G68238, AT2G39100, AT5G53070, AT3G11150, AT5G62370, AT1G72270, CXE12, NF-YC1, AT5G53850, AT4G39795, AT5G28040, ORG1, SDP6, AT1G14470, CXE20, BPA1, DRB4,
AT3G63400, AT5G64320, AT5G06180, AT5G03285, AT5G01175, AT3G06545, AT2G42670, AT1G44960, AT5G18210, PEX5, AT4G10750, DGK7, YLMG2, AT2G20250, AT2G35658, EMB2369, AT3G61930, AT4G01328, AHG1, AT5G65220, MIR777, AT3G07440, AT2G43760, FLA13, ENODL19,
AT2G37100, AT1G77420, AT2G21700, AT5G53110, AT3G48810, AT4G39952, AT2G46900, AT1G54120, AT4G14820, AT2G19630, Phox4, PSAH2, ARA4, AT5G17560, AT1G44780, AT3G44140, AT1G15810, AT5G51530, LCD, FRS6, AT3G03150, IMPL1, AT4G08960, PRMT3, MBD8,
AT2G42780, AT3G14075, AT1G53330, MED6, PME3, GH9B6, AT3G52440, AT1G51550, AT1G34630, AT5G13350, AT4G01860, AT2G22270, FRL2, AT4G21926, AT4G26120, AT5G23250, SRS2, AT5G51110, AT2G47390, AT5G05800, AT2G48130, ACI1, NRT1.1, AT3G45050, AT2G47340,
AT2G25964, AT2G17710, MAP70-2, AT3G59980, AT5G60460, TRM10, ATL63, AT1G79075, AT4G25550, AT3G03180, AT1G19000, AT5G62200, AT5G17040, TIC55-II, ENODL17, AT4G40040, AT5G66810, MS3, ABCB20, PIN5, AT1G12000, GIP1, LST8-1, MIR447a, AT3G02430,
AT1G34020, AT3G58676, AT5G02090, ROPGEF12, TLP11, AT5G27980, AT1G52220, AT2G47850, CLPB3, AMT1;4, HMA5, AT3G57700, AT1G73050, AT3G22980, AT3G58660, AT3G17780, GCL1, AT2G15980, BBX21, AT3G56830, AT1G15150, AT1G04945, AT5G14011, CPNIFS, AT2G39630,
AT2G35540, AT1G02150, AT4G34265, AT4G25386, OLEO1, RS2Z32, AT4G02040, AT2G02410, AT3G06890, PRF1, AT2G04230, AT4G33560, PRF5, MRB1, BSK10, AT5G22120, AT1G48210, AT5G65495, AT5G21105, AT4G15885, AT3G56130, AT5G47090, AT1G35430, RBR1, RSW10,
HSFB3, GG1, AT5G60548, AT4G36808, AT3G61540, AT1G04140, IMD3, ATL43, AT1G21500, AT3G29300, AT2G24410, AT2G42230, ACLA-3, AT3G63540, AT4G09649, AT5G08660, AT4G28230, GRIK2, AT1G45160, AT1G25530, AT2G02570, AT3G31068, AT4G21660, DGR2, AT3G14740,
AT2G35880, AT5G19110, CINV1, AT5G43420, AT3G01705, PIFI, AT3G08630, AT1G32690, CER9, AT1G10330, AT5G25070, AT1G02410, AT2G48000, AT3G54100, BZIP24, COL3, AT2G02061, LSM1B, HRD, AT4G27875, AT1G13820, AT4G38040, KAT3, AT1G78840, AT4G29270,
PAD1, SEC1A, AT3G21610, AT1G52750, AT3G01830, AT5G67170, EXO84B, PRR7, AT2G19410, GAMMA-H2AX, ANT1, AT1G80325, AT2G40020, AT5G02220, AT2G17705, AT3G06590, SAG21, APC8, AT5G40500, AT2G41905, HAM1, HXK2, AT1G06960, AT3G15260, AT1G19490,
GCL2, AT1G29250, AT5G52960, RLP16, AT5G02060, PDIL5-1, AT3G06320, AT1G71740, AT3G03370, AT5G06755, PFK2, WEE1, AT2G16710, AT3G04350, FLA17, AT2G33550, NAC086, BLOS1, AT1G78265, AT5G14440, TIP3;1, AT1G01250, AT5G62650, RPL3B, AT1G71490,
TOM22-V, AT2G43110, EIP9, AR401, AT2G21780, ADNT1, AGP15, FACE2, RUG3, LHCB4.1, KUF1, MC1, AT1G21350, AT5G63690, HVA22K, AT5G03380, TIM9, AT4G09850, TOM2B, AT1G52325, AT3G11460, MEF19, AT1G69900, AT2G44390, AT3G14060,
AT4G34910, AT3G26700, AT3G60980, AT1G23750, AT4G38552, ROS3, CNGC18, AT3G26130, PIN1, AT2G01480, AT1G14686, ABCG31, AT1G17520, AT4G08580, ADK, DRT102, MAPKKK18, AT2G21237, AT2G21290, TH1, SYP122, TLP8, AT5G38980, U60.2F, AT1G48750,
AT5G62580, AT5G60840, PGLCT, NHL8, FAS2, CKA3, AT4G22350, AT3G08960, ATG10, AT5G55580, AT1G75335, AAP8, AT3G19630, PSBR, RAD54, AT1G16290, PK3, AT3G62000, AT1G04330, AT5G09540, TAPX, MBD7, AT1G07310, AT4G29700, AT3G49190,
BPS2, QQT1, AT3G60380, AT3G52860, HSF1, AT2G35040, Tic20-II, AT3G13160, BSK1, AT2G47844, WRKY62, AT1G78060, LHCB6, AT1G50659, AT5G06120, AT1G29760, AT5G54300, PLL3, AT5G05550, UMAMIT9, AT2G45161, AT3G11800, ASA2, PAD2, AT5G27410,
AT1G65080, CHIP, AT3G15920, AT2G37980, AT1G02965, Tic20-I, AT2G40010, AT5G03030, AT2G18900, AT1G71850, AT5G09390, AT4G34690, AT5G11230, AT2G43140, BSK9, ATERDJ3A, AT4G01410, OSM34, AT1G06730, AT5G10900, AT1G31240, SEN2, AT1G08270, AT1G08410, BON2,
PYL13, AT3G52105, AT2G43550, GLT1, LFR, UMAMIT43-psi, PRMT10, AT1G27150, FADA, SBP1, AT1G20290, MAC5A, AT2G44410, LSP1, AT2G47960, AT1G79915, AT4G28020, AT1G62970, PAB7, TPS11, ECR1, AT2G47020, AT3G10986, AT2G15440, ATNTH1,
LPA66, AT3G58610, AT5G39020, AT2G30560, AT3G54250, AT5G54530, AT4G08460, AT5G05480, CBL3, AT1G44770, AT5G64220, FHIT, AT3G08640, AT1G02960, SIRANBP, OEP6, AT4G00895, FIP1, PHB3, LHCB4.2, RBL, AT5G65990, AT3G01630, AAE14, FBL17,
AT3G50430, AT1G48550, AT1G48580, AT4G30250, NRPB7, AT2G39415, AT2G35460, AT3G24040, AT3G13280, AT5G05330, AT1G79660, HP6, AT5G55505, sks5, AT3G01860, ATOEP16-2, AT2G15000, AT3G32905, AT3G10300, AT5G58480, AT5G25450, XXT3, GSTU13, EXO70D1, AT5G19950,
AT5G43960, GAPCP-2, AT4G27270, ZIP6, AT4G26542, AT3G15180, AT1G60230, AT5G51900, AT4G25070, AT1G20823, AT1G43245, AT4G31010, PK1, AT3G61560, AT3G02645, AT4G24030, AT1G24350, AT2G23100, AT5G57410, AT3G48600, UTR1, AT1G80230, DAA1, CSD2, ICK3,
NTMC2T5.1, CYP71B21, AT2G06000, AT5G45700, CFIM-25, AT3G25715, LBD20, KLCR1, AT5G03660, AT5G37050, AT2G17020, MSH7, AT5G06700, NRAMP3, AT3G60200, AT2G46308, AT3G06962, alpha-ADR, AT5G04160, AT5G40645, AT3G10526, ENGase85B, AT4G36210, NDP1, AT5G19025,
AT4G23520, AT5G65440, AT5G51770, AT3G26580, AT3G50270, PRORP2, AT2G39280, PSBO2, 2-Cys Prx B, AT3G04890, AT5G61620, AT3G60260, NUDT2, AT3G54625, AT3G12260, AT3G45040, NDL1, AT3G02930, PDE320, AT1G08845, AT1G01453, AT3G27420, AT3G51870, AT5G26180, TLP7,
AT2G35765, P5CS1, ATVPS33, RABA4B, INDH, ERF71, GATL2, AT1G21440, PDS1, AT4G33940, PIPK10, TERT, AT1G19960, AT3G07530, GGPS6, AMP1, AT2G43780, EPF2, AT3G48800, AT4G02370, NUDX1, NAP7, MGT4, AT5G22970, AT1G75000,
MTM2, AT1G13610, PSAD-2, AT5G17070, AT5G03110, AT5G27860, AT5G21125, FMO GS-OX5, AT1G62422, AT1G14345, AT3G11960, GH3.1, AT1G72530, AT2G14860, ASP1, AT3G09630, GAMMA-TIP, TIL1, AT5G11980, MYB1, PME38, AT5G56050, IAGLU, EMB2261, MS5,
AT5G55131, AT4G10950, AT3G45880, AT1G48980, COAD, emb1796, NAC089, AT2G15630, AT3G05625, AT1G48570, AT2G24060, AT4G14190, AT3G16780, AT3G52260, AT2G21690, GEM, NEF1, ERS1, AT5G51440, KCS11, SYN1, AT3G13500, AT2G44040, CCC1, AT5G50780,
AT5G22620, NS1, AT3G55690, AT4G37660, AT1G16310, E2F3, AT3G10030, AT3G55390, AT1G27700, AT1G51580, AT5G14680, LBD4, LUL2, ALKBH2, NAC070, XIA, AT1G20910, AT1G03280, UBP7, AT5G55060, AT1G19020, AT1G76965, LOH1, AT3G01085, PEX19-2,
AT3G21690, AT1G65950, AT3G11591, AT1G06840, AT1G56090, AT4G15810, NHX5, AT3G50880, EDA6, AT5G54870, LCV1, AT1G72110, AT4G00305, AT1G33415, AT4G35320, AT1G77405, AT5G61340, IREG2, AT5G49138, HAG1, AT2G34740, PDE312, AT3G25577, AT1G27090, bZIP16,
AT1G69485, AT5G26840, BSK11, AT1G04770, AT2G23390, AT3G62200, AT4G33660, NF-YC7, AT2G15695, AT1G79070, GAD2, NIR1, PSAD-1, AT5G06210, AT2G29679, AT2G44660, AT2G04235, AT2G48090, AT1G31410, AT1G13380, AT1G16430, HSFA1E, AT1G33250, DRT112, KEA4,
AT2G44255, AT3G50790, NHL3, J11, AT4G07950, SLP1, AT4G02820, AT2G45460, AT5G49560, AT3G12835, AT5G41270, LBD27, AT5G67090, AT3G15251, AT5G61490, AT1G16740, AT1G78140, AT1G79290, AT4G10030, AT1G20515, PTAC13, AT3G45770, AT5G65120, CKX3, AT4G28990,
CXE13, AT1G66620, AT3G01520, AT5G21100, AT2G39020, AT3G03130, AT3G24570, RPE, AT3G53140, RAPTOR1, CLC-E, WRKY24, AT2G47530, AT5G20430, AT2G28790, AT1G53325, PLDP2, AT5G62900, AVA-P2, MEE48, APO4, AT1G56612, AT4G13710, AT2G42650, NAC077,
AT5G10910, IAA7, PLL1, AT1G15140, AT5G62065

Regulon: CRF10 binding targets
Family: AP2EREBP
Product: Integrase-type DNA-binding superfamily protein
GEO sample: GSM1925064
